cataract 6 multiple types
Caenorhabditis elegans, Alliance of Genome Resources disease annotations

A cataract that has material basis in heterozygous mutation in the EPHA2 gene on chromosome 1p36.

Identifier: DOID:0110229
Synonyms: age-cortical cataract 2; age-related cortical cataract 2; age-related cortical cataract 6; ARCC2; CTPP1; CTRCT6
Parent terms: is a autosomal dominant disease; is a cataract
Evidence codes: IEA electronic annotation

Associated genes (1):
- vab-1 (Ephrin receptor 1): implicated via orthology, IEA based on EPHA2 (Hsa), Epha2 (Mmu)
